# PHOX2B (paired like homeobox 2B)

Organism: Homo sapiens
Source: DoRothEA, low-confidence levels D and E
Confidence scale: A (highest, curated) to E (lowest, predicted from motifs or co-expression)

Confidence E, negative mode of regulation (1):
- MSX1 (msh homeobox 1)

Confidence E, positive mode of regulation (307):
IMMT, ADAM20, CDH6, FAM120AOS, MITF, OSBPL5, ZFAND5, CHST11, TPH2, OR13H1, ETF1, ALK, SOX15, CDK15, FRG2B, QSER1, ATP11B, CD68, SAMD9, FIP1L1, OR8J3, MTF2, RABGEF1, SLAMF6, ATF3,
TNRC6C, HOXC6, PDE7A, FBXO9, RECK, FRG2, UGT2A1, ZNF219, OR4C3, SGCG, ZNG1E, OR8U1, CDK7, TCF12, OR10AG1, CDH19, SLC46A3, PLPP6, KMT2E, OR52N4, NSD1, DCTN2, MRLN, TCF4, NPC1,
OR6C3, AMY2B, ZMYM5, AMELY, BTBD8, KIAA0319, ZNF587, CA1, IL22, CLIP4, DICER1, SGCD, ALB, TANK, TPD52, CDK19, TLX2, LIPC, PHF12, UNC5CL, RPS19BP1, TGFBR3, PRKACB, ATF7IP, CYP20A1,
NBEAL1, TMC3, USP3, DNAAF9, CNTRL, SEC14L1, DZIP1, CEP192, JHY, TRMT11, SETD2, HMGA1, BTLA, SOX17, DENND5B, HOXC5, CLPB, SPEF2, SCO1, NCOA2, HDAC7, RIPOR3, RNLS, TNKS, CSGALNACT1,
ZNF532, TMPRSS15, SH3YL1, TRIM36, VCL, LNPEP, ABT1, PITHD1, CTNND1, GMNC, INTS3, AKAP17A, EVI2A, PCLO, DOCK9, SLC12A5, GPC5, OLFML1, GULP1, TBC1D5, PHOX2A, DRGX, UVRAG, OR8G1, UBR3,
KANK1, BTNL8, HTN3, JAM3, MESP2, CDS1, COL14A1, ENAH, TERB2, H4C7, AGR3, KIF2A, AKR7L, PJVK, AGBL5, NR2C1, SPCS3, WTAP, SPTBN1, AMELX, FRMD6, SEC24D, DAZAP2, TYW1, SLC71A2,
SQOR, SHOX2, CRHBP, GPALPP1, BTBD3, VCF1, HMGCR, LCP1, TLR2, H4C12, NCOA6, TENM4, DNHD1, CCNL1, GJC1, CNIH1, VANGL2, OTX2, RAD51AP2, PSMG4, TM4SF4, MYOG, LIPI, DTNA, DDX6,
ELF2, SCHIP1, RAPGEF2, HOXC4, NEDD4L, STON2, CUX2, PJA1, METTL24, HIF1AN, SCN3A, DMD, OR4K1, OR4C13, PPP4R3A, TAFA2, RNF19A, NIPSNAP3A, MALSU1, TSTD3P, HFE, MAP4K4, DHX32, PBRM1, RIT2,
RAP1B, SERPINB9, SLAMF7, MYO9A, ZFYVE16, FN1, ZHX3, PAMR1, CDCA7L, SMIM8, NME9, SARS1, KCTD3, VOPP1, MYB, CABLES1, YKT6, CSNK1A1, NRXN1, CCL17, PACRG, EOMES, ZNG1F, TYW1B, OR1C1,
MACROH2A1, PRKG1, SBDS, CPLANE1, DHRS2, TAS2R8, AANAT, PCMTD1, PROX2, SCMH1, TMPRSS11E, MRS2, MYH11, CCDC198, CEP85L, ZSCAN10, RBL2, LOXHD1, PTCD3, NET1, EFCAB7, MMRN1, ZNF215, MOAP1, RPS6KA6,
ARHGAP12, PMFBP1, FGL1, INTU, SEPTIN6, EVI2B, MTREX, SEC31A, SUGCT, ANKRD36, SENP7, TG, BLTP1, CHN1, BCLAF3, DRC3, TRAPPC11, EPB41, VWA8, DCT, MAP3K7, OSTC, ABHD3, C1QTNF9, ARHGAP32,
TBR1, DBH, OR13A1, SLC17A2, TRMT9B, ART3, GCOM1, DSE, ATP5F1A, LPCAT2, IGHMBP2, CALB1, MAT2A, TUBA1C, OR4C46, GPR68, RIMS1, CLVS2, TAF7L, CENPE, ZNF619, ITGA4, RS1, AFG1L, DAB1,
CDH23, SMG6, AXDND1, TXNRD1, RFTN1, DNAH6, SAMD9L
